Organism: Homo sapiens
Source: Harmonizome
Protein domains predicted for gene products based on sequence similarity to known domain signatures

Alpha-hydroxy acid dehydrogenase, FMN-dependent: HAO1, HAO2
RII binding domain: AKAP12, PALM2AKAP2, AKAP3, AKAP4
Xeroderma pigmentosum group D protein: ERCC2
Acidic fibroblast growth factor binding: FIBP
ATPase, F0 complex, subunit 8, mitochondrial, Metazoan: MT-ATP8
Uncharacterised protein family UPF0538: C2orf76
Caldesmon/lymphocyte specific protein: CALD1, LSP1
Progressive rod-cone degeneration protein: PRCD
Ribosomal protein S19e: RPS19
Domain of unknown function DUF4605: FAM241B, FAM241A
Aspartyl beta-hydroxylase/Triadin domain: ASPH, TRDN
Osteonectin-like, conserved site: SPARC, SPARCL1
Radical SAM, alpha/beta horseshoe: CDK5RAP1, CDKAL1, ELP3, RSAD1
Alcohol dehydrogenase family, zinc-type, class-IV subfamily: ADH7
Etoposide-induced 2.4: EI24
Transmembrane protein 107: TMEM107
DNA nucleotidylexotransferase (TdT) / DNA-directed DNA/RNA polymerase mu: DNTT, POLM
Glutathione reductase, eukaryote/bacterial: GSR
Fibrinogen, alpha/beta/gamma chain, coiled coil domain: FGA, FGB, FGG
Aminopeptidase P, N-terminal: PEPD, XPNPEP3
Catalase-like domain: CAT
Domain of unknown function DUF4460: TCAIM
POU domain-containing protein, class 5: POU5F1, POU5F1B
LIM-domain binding protein: LDB1, LDB2
Phosphatidylinositol-4, 5-bisphosphate phosphodiesterase beta, conserved site: PLCB3, PLCB4
NADH:ubiquinone oxidoreductase, iron-sulphur subunit 5: NDUFS5
Bone morphogenetic protein receptor type-2: BMPR2
Ribosomal protein L5: RPL11
RNA polymerase Rpb2, domain 2: POLR1B, POLR2B, POLR3B
Fumarase C, C-terminal: FH

Collection: InterPro Predicted Protein Domain Annotations
